Organism: Homo sapiens
Source: Enrichr library PFOCR Pathways 2023
Set type: genes read from a pathway figure of a published paper
Resource: https://pfocr.wikipathways.org/

Genes (9):
ATF4, ATG12, ATG5, NLRP3, RHEB, TSC1, TSC2, UCP1, ULK1

Set: PMC5402004 F10
Study: PMC5402004
